Set: dapk1
Organism: Homo sapiens
Source: Harmonizome dataset GeneRIF Biological Term Annotations
Set type: biological term
Association: gene-biological term associations from literature-supported statements describing functions of genes
Measurement: association by literature curation
death-associated protein kinase 1. Death-associated protein kinase 1 is a positive mediator of gamma-interferon induced programmed cell death. DAPK1 encodes a structurally unique 160-kD calmodulin dependent serine-threonine kinase that carries 8 ankyrin repeats and 2 putative P-loop consensus sites. It is a tumor suppressor candidate. Alternative splicing results in multiple transcript variants. [provided by RefSeq, Dec 2013] (NCBI Entrez Gene Database, 1612)

Genes (35):
- AKR1B10 (aldo-keto reductase family 1 member B10)
- APAF1 (apoptotic peptidase activating factor 1)
- ATF6 (activating transcription factor 6)
- BSG (basigin (Ok blood group))
- CASP3 (caspase 3)
- CDH1 (cadherin 1)
- CDKN2A (cyclin dependent kinase inhibitor 2A)
- DAPK1 (death associated protein kinase 1)
- FHIT (fragile histidine triad diadenosine triphosphatase)
- FLT3 (fms related receptor tyrosine kinase 3)
- HIC1 (HIC ZBTB transcriptional repressor 1)
- IFNG (interferon gamma)
- IL17A (interleukin 17A)
- IL32 (interleukin 32)
- KRAS (KRas proto-oncogene, GTPase)
- LRRK2 (leucine rich repeat kinase 2)
- MAP3K5 (mitogen-activated protein kinase kinase kinase 5)
- MAPT (microtubule associated protein tau)
- MED1 (mediator complex subunit 1)
- MGMT (O-6-methylguanine-DNA methyltransferase)
- MIR34A (microRNA 34a)
- MIR34B (microRNA 34b)
- MIR34C (microRNA 34c)
- MT1G (metallothionein 1G)
- NFKB1 (nuclear factor kappa B subunit 1)
- NFKB2 (nuclear factor kappa B subunit 2)
- PIN1 (peptidylprolyl cis/trans isomerase, NIMA-interacting 1)
- PTEN (phosphatase and tensin homolog)
- SFRP2 (secreted frizzled related protein 2)
- SPARC (secreted protein acidic and cysteine rich)
- STAT3 (signal transducer and activator of transcription 3)
- THBS1 (thrombospondin 1)
- TIMP3 (TIMP metallopeptidase inhibitor 3)
- TNF (tumor necrosis factor)
- TNFRSF1A (TNF receptor superfamily member 1A)
